cellular response to parathyroid hormone stimulus
Homo sapiens, miEAA, miRPathDB GO Biological process mature

microRNAs (3):
hsa-miR-381-3p, hsa-miR-206, hsa-miR-22-3p
